mitochondrial large ribosomal subunit binding (GO:0140978)
Homo sapiens, miEAA, GO Annotations indirect mature

microRNAs (4):
- hsa-miR-16-5p
- hsa-miR-124-3p
- hsa-miR-615-3p
- hsa-miR-24-3p
